Organism: Homo sapiens
Source: miEAA, miRPathDB GO Molecular function mature

microRNAs (3):
- hsa-miR-574-5p
- hsa-miR-6818-5p
- hsa-miR-6867-5p

microRNA set: inhibitory extracellular ligand-gated ion channel activity
